GO term: phospholipid:diacylglycerol acyltransferase activity
Species: Mus musculus
Database: Gene Ontology annotations
Description: Catalysis of the reaction: a glycerophospholipid + a 1,2-diacyl-sn-glycerol = a monoacylglycerophospholipid + a triacyl-sn-glycerol.
Identifier: GO:0046027
Parent terms: is a acyltransferase activity, transferring groups other than amino-acyl groups
Aspect: molecular function
Evidence codes: IEA electronic annotation; ISO sequence orthology; ISS sequence or structural similarity

Genes annotated directly (1):
- Tmem68 (transmembrane protein 68): enables, ISS; IEA; ISO
